Organism: Mus musculus
Source: miEAA, miRBase Seed family mature

microRNAs (4):
mmu-miR-149-3p, mmu-miR-1943-5p, mmu-miR-6967-5p, mmu-miR-7016-5p

microRNA set: AGGGAGG
